microRNA set: RAC1
Species: Homo sapiens
Database: miEAA, miRTarBase mature

microRNAs (74):
hsa-miR-101-3p, hsa-miR-101-5p, hsa-miR-1178-5p, hsa-miR-1207-5p, hsa-miR-122-5p, hsa-miR-124-3p, hsa-miR-1276, hsa-miR-1343-5p, hsa-miR-136-5p, hsa-miR-142-3p, hsa-miR-142-5p, hsa-miR-144-3p, hsa-miR-146a-5p, hsa-miR-155-5p, hsa-miR-16-1-3p, hsa-miR-183-3p, hsa-miR-194-5p, hsa-miR-2110, hsa-miR-2115-3p, hsa-miR-224-5p, hsa-miR-300, hsa-miR-30c-5p, hsa-miR-3150a-3p, hsa-miR-3175, hsa-miR-320a-3p,
hsa-miR-361-5p, hsa-miR-3612, hsa-miR-3622b-5p, hsa-miR-365a-3p, hsa-miR-365b-3p, hsa-miR-3665, hsa-miR-3686, hsa-miR-369-3p, hsa-miR-374a-3p, hsa-miR-374a-5p, hsa-miR-374b-5p, hsa-miR-374c-5p, hsa-miR-381-3p, hsa-miR-3934-5p, hsa-miR-425-3p, hsa-miR-4260, hsa-miR-4311, hsa-miR-450a-2-3p, hsa-miR-4720-3p, hsa-miR-4736, hsa-miR-4763-3p, hsa-miR-483-3p, hsa-miR-542-3p, hsa-miR-5572, hsa-miR-5587-5p,
hsa-miR-5692b, hsa-miR-5692c, hsa-miR-570-3p, hsa-miR-5700, hsa-miR-574-3p, hsa-miR-576-5p, hsa-miR-582-5p, hsa-miR-583, hsa-miR-586, hsa-miR-6124, hsa-miR-624-3p, hsa-miR-650, hsa-miR-6504-3p, hsa-miR-651-3p, hsa-miR-6513-3p, hsa-miR-652-3p, hsa-miR-655-3p, hsa-miR-6763-5p, hsa-miR-6810-5p, hsa-miR-6825-5p, hsa-miR-6857-5p, hsa-miR-7150, hsa-miR-885-5p, hsa-miR-939-5p
